GO term: cellular hypotonic response
Species: Saccharomyces cerevisiae S288C
Database: Gene Ontology annotations
Description: Any process that results in a change in state or activity of a cell (in terms of movement, secretion, enzyme production, gene expression, etc.) as a result of detection of, or exposure to, a hypotonic environment, i.e. an environment with a lower concentration of solutes than the organism or cell.
Identifier: GO:0071476
Synonyms: cellular hypo-osmotic response
Parent terms: is a hypotonic response; is a cellular response to osmotic stress
Aspect: biological process
Evidence codes: IGI genetic interaction; IMP mutant phenotype

Genes annotated directly (3):
- FLC2 (flavin adenine dinucleotide transporter FLC2): involved in, IMP PMID:25573187
- MSN2 (stress-responsive transcriptional activator MSN2): involved in, IGI with MSN4 PMID:17914901; IGI with MSN4 PMID:8641288
- MSN4 (stress-responsive transcriptional activator MSN4): involved in, IGI with MSN2 PMID:17914901; IGI with MSN2 PMID:8641288
